Phenotype: abnormal blastocyst hatching
Species: Mus musculus
Database: Mouse Genome Informatics, Mammalian Phenotype annotations of single-gene genotypes
Description: any anomaly of the hatching of the cellular blastocyst from the zona pellucida, the thick solid transparent outer membrane that surrounds the developing ovum and embryo prior to implantation
Identifier: MP:0003693
Parent terms: is a abnormal preimplantation embryo development
Child terms with annotated genes: failure of blastocyst to hatch from the zona pellucida (94); delayed blastocyst hatching from the zona pellucida (5)

Genes whose perturbation gives this phenotype (3):
- Cdc25a (cell division cycle 25A): Cdc25a<tm1Kiyo>/Cdc25a<tm1Kiyo> PMID:17638870
- Uba3 (ubiquitin-like modifier activating enzyme 3): Uba3<tm1Tchi>/Uba3<tm1Tchi> PMID:11696557
- Med20 (mediator complex subunit 20): Med20<em1(IMPC)J>/Med20<em1(IMPC)J> PMID:30571656

Further genes annotated to more specific terms (97):
Eif2s1, Znhit2, Polr2j, Thoc1, Taf1a, Pprc1, Banf1, Ect2, Nsl1, Ddx10, Atp5f1d, Sars1, Rnpc3, Eif5b, Tsen54, Ndc80, Ltv1, Zfp622, Dpagt1, Snapc2, Alg14, Nup205, Cdc37, Polr1d, Hinfp,
Txn1, Zc3h4, Mmachc, Rbbp8, Pop5, Cdk11b, U2af2, Cdx2, Birc5, Isy1, Kansl3, Chek1, Orc6, Cdca8, Sptb, Tgs1, Nifk, Gtpbp4, Tomm20, Klf5, Tmx2, Nup155, Exosc2, Tubgcp4, Kif11,
Srrt, Taf1d, Ddx18, Gnl3, Vav1, Ebna1bp2, Nars1, Ranbp2, Usp17lc, Zfp407, Gpn1, Polr2b, Afg2b, Cdh1, Taf1c, Snrnp70, Clptm1, Aatf, Parg, Syf2, Dhx37, Sall4, Pold2, Srfbp1, Prpf4b,
Nle1, Ykt6, Tshz2, Exoc2, Cct7, Zfp830, Pdcd2, Dhx15, Aurka, Brf1, Sec61g, Mcl1, Utp4, Smarcb1, Rbbp4, Scfd1, Hspa5, Cct8, Ticrr, Vezt, Brk1, Dctn6
